FAM72D (Homo sapiens): relations recorded in curated interaction databases

FAM72D interacts with DDX39A (BioGRID) [PMID 32393512]; EIF6 (IntAct) [PMID 17353931]; ELAVL1 (BioGRID) [PMID 19322201]; GOLGA7 (IntAct/BioGRID) [PMID 32296183]; MAGEB2 (IntAct) [PMID 17353931]; NTAQ1 (IntAct/BioGRID) [PMID 32296183]; TSC22D1 (IntAct) [PMID 17353931]; ZNF19 (IntAct/BioGRID) [PMID 32296183].